Organism: Homo sapiens
Source: Rat Genome Database Pathway Ontology annotations
Evidence codes: EXP inferred from experiment

Genes annotated directly: EXP from SMPDB (4):
REN, AGT, AGTR1, ACE

Pathway: perindopril pharmacodynamics pathway
The pathway of perindopril-target interaction and of the biochemical or physiological responses to drug. The drug is an ACE inhibitor used for the treatment of hypertension and also for other cardiovascular and kidney diseases. Genetic variations can cause differences in the response of the organism to the drug.
Identifier: PW:0001718
Parent terms: is a ACE inhibitor pharmacodynamics pathway; is a perindopril drug pathway
